# L-glutamine catabolic process

Organism: Gallus gallus
Source: Gene Ontology annotations
Aspect: biological process
Evidence codes: IBA biological aspect of ancestor; IEA electronic annotation

The chemical reactions and pathways resulting in the breakdown of L-glutamine.

Genes annotated directly (4):
- GLS2 (glutaminase 2): involved in, IBA; IEA
- GLUD2 (glutamate dehydrogenase 2): involved in, IEA
- GOT2 (glutamic-oxaloacetic transaminase 2): involved in, IEA
- PYCR3 (pyrroline-5-carboxylate reductase 3): involved in, IEA

Identifier: GO:0006543
Synonyms: glutamine breakdown; glutamine catabolism; glutamine degradation
Parent terms: is a L-glutamine metabolic process; is a amino acid catabolic process; is a proteinogenic amino acid catabolic process
